Disease: acute kidney failure
Species: Danio rerio
Database: Alliance of Genome Resources disease annotations
Description: Abrupt reduction in kidney function. Acute kidney injury encompasses the entire spectrum of the syndrome including acute kidney failure; ACUTE KIDNEY TUBULAR NECROSIS; and other less severe conditions.
Identifier: DOID:3021
Synonyms: acute kidney failures; Acute Kidney Injuries; Acute Kidney Injury; Acute Kidney Insufficiencies; Acute Kidney Insufficiency; Acute Renal Failure
Parent terms: is a kidney failure
Child terms with annotated genes: hepatorenal syndrome (2); acute kidney tubular necrosis (7)
Evidence codes: IEA electronic annotation

Associated genes (227):
- aco1: marker via orthology, IEA based on Aco1 (Rno)
- acvr2ba: implicated via orthology, IEA based on ACVR2B (Hsa)
- adamts1: marker via orthology, IEA based on Adamts1 (Rno)
- adipoqa: implicated via orthology, IEA based on ADIPOQ (Hsa)
- adipoqb: implicated via orthology, IEA based on ADIPOQ (Hsa)
- adma: implicated via orthology, IEA based on ADM (Hsa)
- admb: implicated via orthology, IEA based on ADM (Hsa) | marker via orthology, IEA based on Adm (Rno)
- adrb2a: implicated via orthology, IEA based on ADRB2 (Hsa), Adrb2 (Rno) | marker via orthology, IEA based on Adrb2 (Rno)
- adrb2b: implicated via orthology, IEA based on ADRB2 (Hsa), Adrb2 (Rno) | marker via orthology, IEA based on Adrb2 (Rno)
- alad: marker via orthology, IEA based on Alad (Rno)
- alox5b.1: implicated via orthology, IEA based on Alox5 (Rno)
- alox5b.2: implicated via orthology, IEA based on Alox5 (Rno)
- alox5b.3: implicated via orthology, IEA based on Alox5 (Rno)
- ambp: implicated via orthology, IEA based on AMBP (Hsa)
- anxa1a: implicated via orthology, IEA based on Anxa1 (Rno)
- anxa1b: implicated via orthology, IEA based on Anxa1 (Rno)
- anxa1c: implicated via orthology, IEA based on Anxa1 (Rno)
- anxa1d: implicated via orthology, IEA based on Anxa1 (Rno)
- anxa5a: implicated via orthology, IEA based on ANXA5 (Hsa)
- anxa5b: implicated via orthology, IEA based on ANXA5 (Hsa)
- apaf1: marker via orthology, IEA based on Apaf1 (Rno)
- apcs: marker via orthology, IEA based on Crp (Rno) | implicated via orthology, IEA based on CRP (Hsa)
- apoa1a: implicated via orthology, IEA based on APOA1 (Hsa)
- apoa1b: implicated via orthology, IEA based on APOA1 (Hsa)
- ar: marker via orthology, IEA based on Ar (Rno)
- arg2: marker via orthology, IEA based on Arg2 (Rno)
- avpr1aa: implicated via orthology, IEA based on Avpr1a (Rno)
- avpr1ab: implicated via orthology, IEA based on Avpr1a (Rno)
- b2m: marker via orthology, IEA based on B2m (Rno)
- bada: marker via orthology, IEA based on Bad (Rno)
- badb (BCL2 associated agonist of cell death b): marker via orthology, IEA based on Bad (Rno)
- baxa: marker via orthology, IEA based on Bax (Rno)
- bcl2a: marker via orthology, IEA based on Bcl2 (Rno)
- bcl2l1: marker via orthology, IEA based on Bcl2l1 (Rno)
- becn1: marker via orthology, IEA based on Becn1 (Rno)
- bnip3: marker via orthology, IEA based on Bnip3 (Rno)
- c3a.1 (complement C3a, tandem duplicate 1): marker via orthology, IEA based on C3 (Rno)
- c3a.2 (complement C3a, tandem duplicate 2): marker via orthology, IEA based on C3 (Rno)
- c3a.4: marker via orthology, IEA based on C3 (Rno)
- calca: implicated via orthology, IEA based on Calca (Rno)
- capn1: marker via orthology, IEA based on Capn1 (Rno)
- casp3a: marker via orthology, IEA based on Casp3 (Rno)
- casp3b: marker via orthology, IEA based on Casp3 (Rno)
- casp7: marker via orthology, IEA based on Casp7 (Rno)
- caspa: marker via orthology, IEA based on Casp12 (Rno) | implicated via orthology, IEA based on Casp1 (Rno)
- caspb: marker via orthology, IEA based on Casp12 (Rno)
- caspbl: marker via orthology, IEA based on Casp12 (Rno)
- ccl35.1: marker via orthology, IEA based on CCL3 (Hsa)
- ccl35.2: marker via orthology, IEA based on CCL3 (Hsa) | implicated via orthology, IEA based on Ccl2 (Rno)
- ccl38.1: implicated via orthology, IEA based on Ccl2 (Rno)
- ccl38.6: implicated via orthology, IEA based on Ccl2 (Rno)
- ccn2a: marker via orthology, IEA based on Ccn2 (Rno)
- cd28: implicated via orthology, IEA based on CTLA4 (Hsa)
- cd40: implicated via orthology, IEA based on Cd40 (Rno)
- cdkn1bb: marker via orthology, IEA based on Cdkn1b (Rno)
- cfh: marker via orthology, IEA based on Cfh (Rno) | implicated via orthology, IEA based on CFH (Hsa)
- cfhl1 (complement factor H like 1): marker via orthology, IEA based on Cfh (Rno) | implicated via orthology, IEA based on CFH (Hsa)
- cfhl2 (complement factor H like 2): implicated via orthology, IEA based on CFH (Hsa) | marker via orthology, IEA based on Cfh (Rno)
- clu: marker via orthology, IEA based on Clu (Rno)
- crp3: implicated via orthology, IEA based on CRP (Hsa) | marker via orthology, IEA based on Crp (Rno)
- crp4: marker via orthology, IEA based on Crp (Rno) | implicated via orthology, IEA based on CRP (Hsa)
- crp5 (c-reactive protein, pentraxin-related 5): implicated via orthology, IEA based on CRP (Hsa)
- crp6: implicated via orthology, IEA based on CRP (Hsa) | marker via orthology, IEA based on Crp (Rno)
- crp7: implicated via orthology, IEA based on CRP (Hsa) | marker via orthology, IEA based on Crp (Rno)
- cs: implicated via orthology, IEA based on Cs (Rno)
- csf1a: marker via orthology, IEA based on CSF1 (Hsa)
- csf1b: marker via orthology, IEA based on CSF1 (Hsa)
- cyp19a1a (cytochrome P450 family 19 subfamily A member 1a): implicated via orthology, IEA based on Cyp19a1 (Rno)
- cyp19a1b: implicated via orthology, IEA based on Cyp19a1 (Rno)
- cyp27b1: implicated via orthology, IEA based on Cyp27b1 (Rno)
- daxx: marker via orthology, IEA based on DAXX (Hsa)
- dhfr: marker via orthology, IEA based on Dhfr (Rno)
- ece1: marker via orthology, IEA based on Ece1 (Rno)
- egf: marker via orthology, IEA based on EGF (Hsa), Egf (Rno)
- egfra: marker via orthology, IEA based on Egfr (Rno)
- egln3: marker via orthology, IEA based on Egln3 (Rno)
- eng: marker via orthology, IEA based on Eng (Rno)
- ep300a: marker via orthology, IEA based on Ep300 (Rno)
- ep300b: marker via orthology, IEA based on Ep300 (Rno)
- epas1a: implicated via orthology, IEA based on Epas1 (Rno)
- epas1b: implicated via orthology, IEA based on Epas1 (Rno)
- epoa: implicated via orthology, IEA based on EPO (Hsa)
- epob: implicated via orthology, IEA based on EPO (Hsa)
- epx (eosinophil peroxidase): marker via orthology, IEA based on Mpo (Rno) | implicated via orthology, IEA based on MPO (Hsa), Mpo (Rno)
- f3a: marker via orthology, IEA based on F3 (Rno)
- fas: marker via orthology, IEA based on FAS (Hsa), Fas (Rno)
- faslg (Fas ligand (TNF superfamily, member 6)): marker via orthology, IEA based on Faslg (Rno)
- fgb: marker via orthology, IEA based on Fgb (Rno) | implicated via orthology, IEA based on FGB (Hsa)
- fgfr2: implicated via orthology, IEA based on Fgfr2 (Rno)
- fgg: marker via orthology, IEA based on Fgg (Rno)
- g6pd: marker via orthology, IEA based on G6pd (Rno)
- gatm: marker via orthology, IEA based on Gatm (Rno)
- gfer: implicated via orthology, IEA based on GFER (Hsa), Gfer (Rno) | marker via orthology, IEA based on Gfer (Rno)
- glo1: implicated via orthology, IEA based on GLO1 (Hsa), Glo1 (Rno)
- got2a: marker via orthology, IEA based on Got2 (Rno)
- got2b: marker via orthology, IEA based on Got2 (Rno)
- gpt: marker via orthology, IEA based on Gpt (Rno)
- gpx3 (glutathione peroxidase 3): marker via orthology, IEA based on GPX3 (Hsa), Gpx3 (Rno)
- gpx4a: marker via orthology, IEA based on Gpx4 (Rno)
- gpx4b: marker via orthology, IEA based on Gpx4 (Rno)
- gsr: marker via orthology, IEA based on Gsr (Rno)
- gstm.1: marker via orthology, IEA based on Gstm1 (Rno)
- gstm.2: marker via orthology, IEA based on Gstm1 (Rno)
- gstp1.1: marker via orthology, IEA based on GSTP1 (Hsa)
- gstp1.2: marker via orthology, IEA based on GSTP1 (Hsa)
- gstt1a: marker via orthology, IEA based on Gstt1 (Rno)
- h2ax (H2A.X variant histone): marker via orthology, IEA based on H2ax (Rno)
- has1: marker via orthology, IEA based on Has1 (Rno)
- has2: marker via orthology, IEA based on Has2 (Rno)
- havcr1: marker via orthology, IEA based on HAVCR1 (Hsa)
- hbegfa: marker via orthology, IEA based on Hbegf (Rno)
- hbegfb: marker via orthology, IEA based on Hbegf (Rno)
- hdac3: marker via orthology, IEA based on Hdac3 (Rno)
- hes1: marker via orthology, IEA based on Hes1 (Rno)
- hgfb: implicated via orthology, IEA based on Hgf (Rno)
- hif1aa: marker via orthology, IEA based on Hif1a (Rno) | implicated via orthology, IEA based on Hif1a (Rno)
- hif1ab: marker via orthology, IEA based on Hif1a (Rno) | implicated via orthology, IEA based on Hif1a (Rno)
- hmox1a: implicated via orthology, IEA based on Hmox1 (Rno)
- hp: marker via orthology, IEA based on Hp (Rno)
- hsp90aa1.1: implicated via orthology, IEA based on Hsp90aa1 (Rno)
- hsp90aa1.2: implicated via orthology, IEA based on Hsp90aa1 (Rno)
- hsp90b1: implicated via orthology, IEA based on Hsp90b1 (Rno)
- hspa5 (heat shock protein family A (Hsp70) member 5): marker via orthology, IEA based on Hspa5 (Rno)
- hspa8: marker via orthology, IEA based on Hspa8 (Rno)
- hyal1: marker via orthology, IEA based on Hyal1 (Rno)
- hyal2a: marker via orthology, IEA based on Hyal2 (Rno)
- hyal2b (hyaluronidase 2b): marker via orthology, IEA based on Hyal2 (Rno)
- icam3 (intercellular adhesion molecule 3): marker via orthology, IEA based on Icam1 (Rno)
- igf1ra: marker via orthology, IEA based on Igf1r (Rno)
- igf1rb: marker via orthology, IEA based on Igf1r (Rno)
- ikbkb: implicated via orthology, IEA based on Ikbkb (Rno)
- il10: implicated via orthology, IEA based on Il10 (Rno)
- il1b: marker via orthology, IEA based on Il1b (Rno)
- il1fma: implicated via orthology, IEA based on IL1RN (Hsa)
- il6: marker via orthology, IEA based on IL6 (Hsa)
- inhbb: marker via orthology, IEA based on Inhbb (Rno)
- itgb2: marker via orthology, IEA based on ITGB2 (Hsa)
- kcnj11: marker via orthology, IEA based on Kcnj11 (Rno)
- kl: marker via orthology, IEA based on Kl (Rno)
- lcn15: marker via orthology, IEA based on Lcn2 (Rno)
- lepa: implicated via orthology, IEA based on Lep (Rno)
- lgals3a: marker via orthology, IEA based on Lgals3 (Rno)
- lgals3b: marker via orthology, IEA based on Lgals3 (Rno)
- map1lc3a (microtubule-associated protein 1 light chain 3 alpha): marker via orthology, IEA based on Map1lc3a (Rno)
- mapk8a: implicated via orthology, IEA based on Mapk8 (Rno)
- mapk8b: implicated via orthology, IEA based on Mapk8 (Rno)
- mb: marker via orthology, IEA based on MB (Hsa), Mb (Rno) | implicated via orthology, IEA based on Mb (Rno)
- mc1r: marker via orthology, IEA based on Mc1r (Rno)
- met (MET proto-oncogene, receptor tyrosine kinase): marker via orthology, IEA based on Met (Rno)
- mfn1a: marker via orthology, IEA based on Mfn1 (Rno)
- mfn1b: marker via orthology, IEA based on Mfn1 (Rno)
- mhc1uba: marker via orthology, IEA based on AZGP1 (Hsa)
- mhc1uma: marker via orthology, IEA based on AZGP1 (Hsa)
- mhc1zba: marker via orthology, IEA based on AZGP1 (Hsa)
- mhc1zca: marker via orthology, IEA based on AZGP1 (Hsa)
- mhc1zda: marker via orthology, IEA based on AZGP1 (Hsa)
- mhc1zea: marker via orthology, IEA based on AZGP1 (Hsa)
- mhc1zfa: marker via orthology, IEA based on AZGP1 (Hsa)
- mhc1zja: marker via orthology, IEA based on AZGP1 (Hsa)
- mmp20a: implicated via orthology, IEA based on Mmp7 (Rno)
- mmp30: marker via orthology, IEA based on MMP3 (Hsa)
- mpx: implicated via orthology, IEA based on MPO (Hsa), Mpo (Rno) | marker via orthology, IEA based on Mpo (Rno)
- mtor: implicated via orthology, IEA based on Mtor (Rno)
- myca (MYC proto-oncogene, bHLH transcription factor a): marker via orthology, IEA based on Myc (Rno)
- mycb: marker via orthology, IEA based on Myc (Rno)
- ndufb8: marker via orthology, IEA based on Ndufb8 (Rno)
- nes: marker via orthology, IEA based on Nes (Rno)
- nfe2l2a: marker via orthology, IEA based on Nfe2l2 (Rno)
- nos1: marker via orthology, IEA based on Nos1 (Rno)
- nos2a: marker via orthology, IEA based on Nos2 (Rno)
- nos2b: marker via orthology, IEA based on Nos2 (Rno)
- nox1 (NADPH oxidase 1): marker via orthology, IEA based on Nox1 (Rno)
- nppa: implicated via orthology, IEA based on NPPA (Hsa)
- nppb: marker via orthology, IEA based on NPPB (Hsa)
- ogg1: marker via orthology, IEA based on Ogg1 (Rno)
- pax2a: marker via orthology, IEA based on Pax2 (Rno)
- pax2b: marker via orthology, IEA based on Pax2 (Rno)
- pdgfaa: marker via orthology, IEA based on Pdgfa (Rno)
- pdgfab: marker via orthology, IEA based on Pdgfa (Rno)
- pdgfba: marker via orthology, IEA based on Pdgfb (Rno)
- pdgfbb: marker via orthology, IEA based on Pdgfb (Rno)
- pdgfra: marker via orthology, IEA based on Pdgfra (Rno)
- pdgfrb: marker via orthology, IEA based on Pdgfrb (Rno)
- pkd2: marker via orthology, IEA based on Pkd2 (Rno)
- plat: marker via orthology, IEA based on PLAT (Hsa)
- plaua: marker via orthology, IEA based on PLAU (Hsa)
- plaub: marker via orthology, IEA based on PLAU (Hsa)
- pparg: implicated via orthology, IEA based on Pparg (Rno) | marker via orthology, IEA based on PPARG (Hsa)
- ppargc1a: implicated via orthology, IEA based on Ppargc1a (Rno)
- proca: implicated via orthology, IEA based on PROC (Hsa)
- ptafr (platelet-activating factor receptor): implicated via orthology, IEA based on Ptafr (Rno)
- ptgdsa: marker via orthology, IEA based on Lcn2 (Rno)
- ptgdsb.2: marker via orthology, IEA based on Lcn2 (Rno)
- ptger4a: implicated via orthology, IEA based on Ptger4 (Rno)
- ptgs2a: implicated via orthology, IEA based on Ptgs2 (Rno)
- ptgs2b: implicated via orthology, IEA based on Ptgs2 (Rno)
- rb1: marker via orthology, IEA based on Rb1 (Rno)
- ren: marker via orthology, IEA based on REN (Hsa)
- rnls: implicated via orthology, IEA based on RNLS (Hsa)
- sele: marker via orthology, IEA based on Sell (Rno)
- serpina1: implicated via orthology, IEA based on SERPINA1 (Hsa)
- serpina1l: implicated via orthology, IEA based on SERPINA1 (Hsa)
- serpinc1: implicated via orthology, IEA based on Serpinc1 (Rno) | marker via orthology, IEA based on SERPINC1 (Hsa)
- serpine1: marker via orthology, IEA based on SERPINE1 (Hsa)
- si:ch211-217a12.1: marker via orthology, IEA based on Gpt (Rno)
- si:ch73-208g10.1 (si:ch73-208g10.1): marker via orthology, IEA based on Icam1 (Rno)
- slc22a2: implicated via orthology, IEA based on Slc22a1 (Rno), Slc22a2 (Rno); IEA based on SLC22A2 (Hsa)
- slc34a1b: marker via orthology, IEA based on Slc34a1 (Rno)
- src: marker via orthology, IEA based on Src (Rno)
- tbx1: marker via orthology, IEA based on Tbx1 (Rno)
- tfpia: implicated via orthology, IEA based on TFPI (Hsa)
- tgfa: marker via orthology, IEA based on Tgfa (Rno)
- thbd: implicated via orthology, IEA based on THBD (Hsa), Thbd (Rno)
- timd4 (T cell immunoglobulin and mucin domain containing 4): marker via orthology, IEA based on Havcr1 (Rno)
- tlr4ba (toll-like receptor 4b, duplicate a): implicated via orthology, IEA based on Tlr4 (Rno)
- tnfa (tumor necrosis factor a (TNF superfamily, member 2)): marker via orthology, IEA based on Tnf (Rno)
- tnfrsf1a: marker via orthology, IEA based on TNFRSF1A (Hsa)
- tnfrsf1b: marker via orthology, IEA based on TNFRSF1B (Hsa)
- vcam1b: marker via orthology, IEA based on Vcam1 (Rno)
- vwf: marker via orthology, IEA based on Vwf (Rno)
- wnt4: implicated via orthology, IEA based on Wnt4 (Rno)
- wnt4b: implicated via orthology, IEA based on Wnt4 (Rno)
- zgc:113828 (zgc:113828): implicated via orthology, IEA based on SERPINA1 (Hsa)
- zgc:153031: marker via orthology, IEA based on Dhfr (Rno)
- zgc:153704: marker via orthology, IEA based on Lcn2 (Rno)
- zgc:153993: marker via orthology, IEA based on Bax (Rno)
- zmp:0000001138: marker via orthology, IEA based on B2m (Rno)

Further genes annotated to more specific terms (5):
ak4, bmp7b, nog1, nog3, tek
